# Alpha-1-antitrypsin deficiency ORPHA:60

Organism: Homo sapiens
Source: Enrichr library Orphanet Augmented 2021
Set type: genes associated with a disease
Resource: http://www.orphadata.org/

Genes (101):
- ADGRE3 (adhesion G protein-coupled receptor E3)
- ALOX5 (arachidonate 5-lipoxygenase)
- AOAH (acyloxyacyl hydrolase)
- AQP9 (aquaporin 9)
- ASGR2 (asialoglycoprotein receptor 2)
- C1QA (complement C1q A chain)
- C2 (complement C2)
- C5AR1 (complement C5a receptor 1)
- CASP5 (caspase 5)
- CCR1 (C-C motif chemokine receptor 1)
- CD14 (CD14 molecule)
- CD300A (CD300a molecule)
- CD300C (CD300c molecule)
- CD300LB (CD300 molecule like family member b)
- CD300LF (CD300 molecule like family member f)
- CD68 (CD68 molecule)
- CD74 (CD74 molecule)
- CD86 (CD86 molecule)
- CEACAM3 (CEA cell adhesion molecule 3)
- CEACAM4 (CEA cell adhesion molecule 4)
- CES1 (carboxylesterase 1)
- CLEC10A (C-type lectin domain containing 10A)
- CLEC12A (C-type lectin domain family 12 member A)
- CLEC7A (C-type lectin domain containing 7A)
- CSF1R (colony stimulating factor 1 receptor)
- CSF3R (colony stimulating factor 3 receptor)
- CTSH (cathepsin H)
- CTSS (cathepsin S)
- CXCL16 (C-X-C motif chemokine ligand 16)
- CXCR2P1 (C-X-C motif chemokine receptor 2 pseudogene 1)
- CYBB (cytochrome b-245 beta chain)
- CYP4F3 (cytochrome P450 family 4 subfamily F member 3)
- F5 (coagulation factor V)
- FBP1 (fructose-bisphosphatase 1)
- FCER1G (Fc epsilon receptor Ig)
- FCGR1A (Fc gamma receptor Ia)
- FCGR3A (Fc gamma receptor IIIa)
- FCGR3B (Fc gamma receptor IIIb)
- FGR (FGR proto-oncogene, Src family tyrosine kinase)
- FPR1 (formyl peptide receptor 1)
- FPR2 (formyl peptide receptor 2)
- GSAP (gamma-secretase activating protein)
- HCAR2 (hydroxycarboxylic acid receptor 2)
- HCAR3 (hydroxycarboxylic acid receptor 3)
- HCK (HCK proto-oncogene, Src family tyrosine kinase)
- HK3 (hexokinase 3)
- IFI30 (IFI30 lysosomal thiol reductase)
- IL1R2 (interleukin 1 receptor type 2)
- IL1RN (interleukin 1 receptor antagonist)
- IL6R (interleukin 6 receptor)
- ITGAM (integrin subunit alpha M)
- ITGAX (integrin subunit alpha X)
- ITGB2 (integrin subunit beta 2)
- JAML (junction adhesion molecule like)
- LGALS2 (galectin 2)
- LILRA1 (leukocyte immunoglobulin like receptor A1)
- LILRA3 (leukocyte immunoglobulin like receptor A3)
- LILRB2 (leukocyte immunoglobulin like receptor B2)
- LRG1 (leucine rich alpha-2-glycoprotein 1)
- LRRC25 (leucine rich repeat containing 25)
- LYZ (lysozyme)
- MARCO (macrophage receptor with collagenous structure)
- MGAM (maltase-glucoamylase)
- MNDA (myeloid cell nuclear differentiation antigen)
- MPEG1 (macrophage expressed 1)
- MS4A14 (membrane spanning 4-domains A14)
- MS4A4A (membrane spanning 4-domains A4A)
- MS4A6A (membrane spanning 4-domains A6A)
- MS4A7 (membrane spanning 4-domains A7)
- NCF2 (neutrophil cytosolic factor 2)
- NFAM1 (NFAT activating protein with ITAM motif 1)
- ORM1 (orosomucoid 1)
- P2RY13 (purinergic receptor P2Y13)
- PTAFR (platelet activating factor receptor)
- RNASE6 (ribonuclease A family member 6)
- S100A12 (S100 calcium binding protein A12)
- S100A8 (S100 calcium binding protein A8)
- S100A9 (S100 calcium binding protein A9)
- SERPINA1 (serpin family A member 1)
- SIGLEC1 (sialic acid binding Ig like lectin 1)
- SIGLEC5 (sialic acid binding Ig like lectin 5)
- SIGLEC7 (sialic acid binding Ig like lectin 7)
- SIGLEC9 (sialic acid binding Ig like lectin 9)
- SIRPB2 (signal regulatory protein beta 2)
- SLC7A7 (solute carrier family 7 member 7)
- SPI1 (Spi-1 proto-oncogene)
- TBXAS1 (thromboxane A synthase 1)
- TLR2 (toll like receptor 2)
- TLR8 (toll like receptor 8)
- TMEM150B (transmembrane protein 150B)
- TMEM176A (transmembrane protein 176A)
- TMEM176B (transmembrane protein 176B)
- TNFSF10 (TNF superfamily member 10)
- TNFSF13 (TNF superfamily member 13)
- TREM1 (triggering receptor expressed on myeloid cells 1)
- TYMP (thymidine phosphorylase)
- TYROBP (transmembrane immune signaling adaptor TYROBP)
- VNN1 (vanin 1)
- VNN2 (vanin 2)
- VSIG4 (V-set and immunoglobulin domain containing 4)
- ZMYND15 (zinc finger MYND-type containing 15)
